Organism: Mus musculus
Source: MSigDB 2026.2.Mm, Mammalian Phenotype Ontology

Members (41):
Angptl2 B4galt1 Ccl2 Ccr2 Ccr5 Cdkn1a Cmklr1 Csf1 Csf2 Cx3cr1 Cxcr3 Dock10 Dock11 Flt1 Foxo6 Fpr2 Gpr132 Il33 Il4ra Itga4 Itgb3 Lgals3 Litaf Mcoln2 Mmp7
Myo9b Ninj1 Pik3cg Plau Plec Plgrkt Ptges Ptk2b Ptn Rel Rock1 S100a4 Selp Spp1 Traf3ip2 Trpv2

Gene set: MP_IMPAIRED_MACROPHAGE_CHEMOTAXIS
reduced diffusion or accumulation of macrophages in tissues or cells in response to a wide variety of substances released at the sites of inflammatory reactions
Exact source: MP:0003799
